Organism: Xenopus tropicalis
Source: Gene Ontology annotations
Aspect: biological process
Evidence codes: IBA biological aspect of ancestor

Genes annotated directly (1):
- dnajc6 (DnaJ heat shock protein family (Hsp40) member C6): involved in, IBA

GO term: synaptic vesicle uncoating
The removal of the protein coat on a synaptic vesicle following the pinching step at the end of budding from the presynaptic membrane.
Identifier: GO:0016191
Synonyms: synaptic vesicle coat depolymerization; synaptic vesicle coat protein depolymerization
Parent terms: is a clathrin coat disassembly; part of synaptic vesicle endocytosis
